deafness, dystonia, and cerebral hypomyelination
Xenopus laevis, Alliance of Genome Resources disease annotations

A syndrome characterized by motor and intellectual disabilities, dystonia, sensorineural deafness, white-matter changes and disorganization of the Golgi apparatus that has material basis in heterozygous mutation in the BCAP31 gene on chromosome Xq28.

Identifier: DOID:0112123
Synonyms: BCAP31-related condition; contiguous Abcd1/Dxs1375e deletion syndrome; DDCH; severe motor and intellectual disabilities-sensorineural deafness-dystonia syndrome; severe motor and intellectual disabilities-sensorineural hearing loss-dystonia syndrome
Parent terms: is a X-linked dominant disease; is a chromosomal disease; is a syndrome; is a Multiple Abnormalities
Evidence codes: IEA electronic annotation

Associated genes (2):
- bcap31.L (B cell receptor associated protein 31 L homeolog): implicated via orthology, IEA based on BCAP31 (Hsa)
- bcap31.S (B cell receptor associated protein 31 S homeolog): implicated via orthology, IEA based on BCAP31 (Hsa)
